# polyphosphate catabolic process

Organism: Candida tropicalis MYA-3404
Source: Gene Ontology annotations
Aspect: biological process
Evidence codes: IEA electronic annotation

The chemical reactions and pathways resulting in the breakdown of a polyphosphate, the anion or salt of polyphosphoric acid.

Genes annotated directly (2):
- PHM5 (endopolyphosphatase): acts upstream of or within, IEA
- CTRG_01499 (exopolyphosphatase): acts upstream of or within, IEA

Identifier: GO:0006798
Synonyms: polyphosphate breakdown; polyphosphate catabolism; polyphosphate degradation
Parent terms: is a polyphosphate metabolic process; is a catabolic process
